# NAC2 (AT5G04410) (part 3 of 3)

Organism: Arabidopsis thaliana
Source: AGRIS AtRegNet

DAP-seq targets, PMID 27203113, continued:
MRH6, PD1, ABCG2, AT4G04404, AT3G30848, TAF11b, ChlAKR, TT8, LECRKA4.2, AT4G05260, AT5G61560, AT3G23175, CHX6A, ERF104, AT1G09400, AT3G07070, AT3G22450, HR2, CRK26, AT3G22620, MGT5, AT3G21755, AT4G19800, AT5G49350, AT1G02570,
AT3G50270, AT5G63410, AT3G10290, RALFL19, AT4G36808, AT3G05746, CYP78A10, NAPRT1, AT5G59000, AT5G57770, PXMT1, AT5G24879, AT1G07860, RLP2, AT1G53440, AT2G06830, AT3G22850, AT2G11630, AT5G22960, TRM28, MOP10, EXO70A3, AT1G53820, AT1G50680, AT1G53550,
AT3G52510, AT1G64035, AT2G10802, ABCA8, AT2G28720, AT3G28490, AT2G14850, AT5G28469, AT5G24200, AT1G71000, AT2G23210, AT1G33030, AT2G29020, AT2G29610, GBF1, AT2G37290, AAE15, AT5G04830, AT2G45406, CYP71B26, CLV1, AT4G39020, RBK1, AT1G31720, SULTR1;2,
MUB1, AT1G51970, AT1G57580, AT1G03620, AT2G24390, SSL2, EC1.2, CTF2B, AT4G38781, AT1G27050, AT2G46910, WR3, AT2G27980, CYP78A9, AT5G28000, DRM1, AT2G41780, AT1G03990, AT5G13380, AT1G49750, AT5G59680, AT3G14840, AT5G07620, AT5G37400, HIT1,
AT3G07620, AT2G01690, AT5G52890, AT5G20840, PLAT1, AT1G25520, AT1G57590, AT3G50610, AT4G15150, AT1G43810, BAS, AT3G44935, AT2G04220, AT1G66930, AT4G39780, AT3G27880, AT4G00530, AT5G62960, NUDT24, AT5G33100, AT1G50890, AT1G30700, AT3G05327, AT5G58450, COPT5,
AT3G14480, TBL4, AT5G38386, CRK13, AT2G39650, UPL4, AT4G12870, AT1G36270, MS2, UGE3, ZFP4, AT1G62870, AT2G29452, AT3G01660, CMPG1, SK16, MAA3, AT4G10200, AT4G21650, AT5G45000, YUC8, AT1G16430, MAPKKK13, AR781, PUP3,
PRA7, AT4G39810, AT3G28940, AIR3, MES15, CNGC8, CAD1, CYCB2;4, AT5G40570, PEX3-1, ARI9, AT4G04260, AT1G26640, SWEET12, AT1G36770, ORP4A, AT4G13120, AT1G66060, AT1G27270, AT3G09915, AT1G21220, AT5G44360, AT4G29600, AT5G07380, AT3G48220,
AT2G28510, AT5G37140, GPAT5, AT3G63210, SRP2, SGP2, CCR3, AT5G42430, APX3, AT1G59970, AT5G50930, AT1G10980, AT2G29360, AT3G49150, AT5G35660, AT5G29090, SIP3, AT4G01290, AT3G04220, AT1G18810, AT1G77270, AT5G22550, AT5G16350, AT4G18650, AT2G07010,
PP2-B15, CYCP4;1, FTSH6, AT3G50030, BCA5, AT5G58610, AT3G28321, WOX10, AT1G59453, EXPA12, APK2A, AT3G53550, AT5G53230, AT5G28050, AT4G26210, ALA1, AT4G28160, LAC8, AT2G20910, CER7, BUG22, AT3G55550, AT2G20670, RIC3, AT2G44330,
AT5G40981, AT3G46280, CHX14, HAM1, AT2G39490, AT3G49140, hemf2, AT1G17310, CRF6, AT1G02960, GAUT6, AT4G08078, AT1G12460, AT4G15680, AT1G10790, AT4G09690, AT5G16500, FD1, AP4.3A, AT1G29200, GAD, AT1G03390, AT2G29970, AT3G23180, AT2G10265,
UXS3, PORA, AT4G32440, BT1, CSLB01, AT4G21020, APT2, AT3G62890, AT5G57345, CP12-2, AT5G17270, AT2G07540, AT4G05073, TPPI, AT2G12320, AT1G78265, AT4G31020, CBL6, AT4G38860, AT4G30650, REV3, AT3G30335, AT2G34020, EMB2762, AT1G71150,
AT1G26400, XIP1, AT3G24230, AT1G30780, YUC1, BAM6, TBL27, AT3G16660, AT1G48490, AT1G76994, AT3G50376, NAP12, AT3G02510, TIP5;1, AT1G64360, AT1G69630, AT1G69818, AT5G56310, LATE, RPN8A, TAT3, AT1G07460, PWD, AT5G23360, AT2G04790,
AT5G28497, AT2G13980, TBL33, AT5G53380, AT4G32080, AT3G61500, AT1G73600, CRK42, AT1G43835, scpl4, SKOR, AT1G41825, BBX12, AT3G58820, PEN2, MES11, CYP702A6, AT5G03750, AT1G69450, CRK24, ZIP3, AT3G44093, AT4G30770, AT4G19820, AT1G51540,
AT2G41150, ADAP, AT1G70110, AT2G01810, ARV1, AT1G59550, AT3G05320, AT4G08230, RPL34, AT3G24240, AT5G49640, AT3G16555, XYL1, HDG4, RGE1, UGT71C4, AT2G05330, UKL5, AT5G02385, AT5G65980, AT1G34050, ETR2, AT1G61860, AT4G08032, HS1,
AT1G07560, AT1G73710, AT5G17510, AT3G47080, AT1G24095, AGL97, ERD14, AT3G29635, PUB25, BGLU29, AT5G06330, AT1G13490, AT2G22960, SR1, CYP705A8, AT3G29305, AT5G64190, G3Pp2, NAC010, AT3G61680, CIPK1, AT1G63360, ATE2F2, AT2G34380, LBD16,
AT5G60350, CESA10, SIM, AT1G74150, AT1G51670, FUS3, EMB3011, MYB81, AT4G29710, AT2G18570, SEC15A, PSAG, AT1G36420, AT3G32383, AT4G08910, AT2G14835, PAC, AT1G33350, MEF18, AT2G42730, AT5G53780, SUVR1, PP2C52, AT4G35150, AT2G32350,
AT3G15960, AT1G10110, APRR8, AT1G17780, RD26, AT5G01150, CYP71B27, AT2G37370, FH4, CESA4, AT5G57535, AT2G03565, AT5G62865, AT1G66780, AT5G15000, AT1G68552, AT2G44380, ABCG20, AT3G33070, D27, AT1G78990, SNC1, PHB5, AT1G68970, AT5G19390,
AT5G17130, RHS16, AT1G18210, AT5G24180, emb2076, AT2G15325, AT2G06480, AT3G21570, AT2G38152, NYC1, IQD7, GDI1, AT3G43670, MAP65-8, FHY1, AT3G43580, AT1G43883, AT1G16950, AT3G01430, AT5G65660, KLCR2, AT1G50580, AT1G73602, MCD1, AT1G19020,
MKK8, ASPG1, GIP1, KAT3, AT3G50280, CAM3, AT5G58840, KT2/3, AT2G17460, KCS1, AT5G67385, AT1G35760, AT3G60075, AT5G28635, AT4G37660, LON3, AT1G05670, UGT71D1, AT1G24220, AT1G31300, AOP3, AT4G00750, UFO, MEMB12, RIP5,
XCP2, AT5G22850, AGL86, GGPS4, AT4G04380, AT2G07290, AT5G35800, AT3G19460, AT4G09940, MAKR6, AT1G29080, AT2G16140, AT2G02060, CYP86B1, AT5G61090, AT4G18080, AT4G21260, DMS11, AT1G74770, TPS8, AT2G07420, AT5G55980, UCC3, PP2-A2, AT2G10430,
ALDH2B4, AT3G45800, AT3G52870, FTIP1, AT3G07870, TIFY8, AT2G46150, AT4G37030, ProT3, EDA30, ARA12, AT5G51195, AT5G54330, AT2G25380, AT5G03495, sks16, AT5G45190, MEE9, AT2G10710, ASN3, PAP3, AT2G07700, TH1, AT1G61850, ICR1,
AT5G15570, AT4G26170, ABCG10, AT3G05470, AT4G16830, CIPK20, CYCB1;4, CLPB3, AT3G46910, AT3G49520, CLE26, AT4G24300, AT2G06890, AT1G51860, ARO3, IRX15-L, GulLO3, AT5G14900, AT1G53980, AT1G33813, EXO70H5, AT1G14160, AT2G45750, CRK22, OFP4,
AT1G21670, RSZ21, AT5G53700, AT2G46995, GAE6, LAC17, NAC023, AT1G04490, CYP712A2, AT1G43665, AT3G06470, AT1G15190, ATL63, FAF2, AT1G11040, AT2G03250, AT5G25102, RABG3c, TET13, AT1G47885, SPL4, PLC9, AT5G05790, TRM30, LBD15,
RARE1, AT3G46710, CNGC18, AT1G57720, AT2G35260, AT1G69570, AT5G29562, AT5G13610, AT5G13210, ABCA10, EMB975, AT3G53400, AT4G33920, AT4G16920, AT2G29280, AT2G41790, CDC48C, AT4G34330, AT5G18090, FUT5, AT5G27095, AT3G22540, AT1G28323, SULTR1;3, HVA22E,
AT5G04170, AT5G57270, GLL22, AT1G30755, AT2G45530, AT2G33490, AT4G10500, FASS, XTH14, AT2G04260, AT4G08540, AT4G10510, AT1G47300, AT5G62900, WAG1, AT5G56350, MYB33, AT2G42220, ZR3, GSTU6, AT3G26880, BOP2, AT2G24130, AT1G29480, APT5,
AT4G13620, PIP1;5, SOS4, AT1G73950, AT3G13980, AT4G24977, PIN8, AT3G24093, AT3G25610, LUP5, CFM3A, SRO4, GLU2, PAB1, AT1G36880, NSH5, AT2G38950, BASS2, AT5G56810, AT4G06601, AT1G16000, GPAT2, AT4G20860, SEOR1, AT4G17260,
AT2G41910, AT3G30805, AT5G24190, AT1G22060, AT1G78030, AT4G14320, AT5G38500, HEMA2, AT1G47520, AT3G20655, CYP71B18, WAK3, AT4G05592, AT3G44960, AT3G05160, CIPK15, AT1G20790, AT1G10610, AT3G17520, AT3G21781, AT3G14395, MIPS1, MTM1, AT4G30662, GSTU4,
TPK4, AT4G33160, AT1G76370, AST56, UGT78D1, AT4G15390, AT5G32569, AT2G46495, AT2G23270, BSK11, AT3G61290, AT3G22340, MSRB6, AT1G22660, ATPXG2, AT1G63880, AT5G13940, CCR1, MYB61, HSFB4, PKp3, AT1G40470, AT1G68568, AT2G40560, PATL1,
AT1G36936, RPT3, AT4G13820, LAG13, AT3G19430, AT5G05910, FRD3, GATA4, AT4G26288, AT3G53490, AT3G09032, AT3G52765, AT5G08305, cPT9, AT2G48030, AT2G30115, bZIP75, AT1G23030, AT1G05650, AT5G24430, UGT73B1, IAA29, ERD2, HDA2, AT5G52050,
AT1G59740, AT3G61790, AT5G46090, AT2G23870, AT2G35945, AT5G11570, AT1G59950, AT4G01490, TBL26, AT5G03620, CHX10, ACLA-1, AT4G08657, AT1G33600, AT4G11610, AT5G26617, HMGB1, AT4G39952, RALF23, AT3G42047, AT5G62627, AT1G14300, B160, AT1G18470, AT4G09090,
AT3G45540, AT4G01960, CDF2, AT2G01130, AT3G01250, AT4G19730, CDC48, BOP1, RPT2a, NHL25, MIR771, AT5G22080, AT1G01453, EDA6, PUB43, MKK9, AT1G66490, NAC006, AT5G08391, SK10, PRA1.B6, MYB65, AT2G42560, AT1G74680, GLU1,
AT2G42350, AT5G10660, NUC, CIP4.1, AT2G34890, HDA6, ALPHA DOX2, AT4G22265, AT2G45220, BRL2, AT1G50390, LCR15, AT5G03580, RSH4, AT1G50070, AT3G29783, CMT3, CYP705A9, AT4G37705, BT4, AT1G80540, AT3G11800, AT4G21605, PDF2, AT1G28390,
AT5G17010, AT3G08636, AT1G77600, AT1G22420, EC1.4, AT5G60520, AT5G51950, AT3G60965, AT2G18150, AT4G19112, AT1G33430, AT4G06648, TIP1;3, AT5G16470, AT5G47070, AT1G75600, MIF3, AT4G12940, AT5G60070, CYP709B3, AT4G13470, AT1G65170, BRD4, AT1G74410, GATA23,
AT4G08039, AT5G08600, AT5G03180, DCF, AT2G36780, AT1G25530, AT5G55780, U6-29, AGP18, AT1G74830, AT3G49220, OFP8, AT1G61880, AT5G52930, AT3G20966, RPP27, AT4G21437, AT2G37950, MPK5, AT1G14390, AT2G02290, AT4G20790, AT3G08780, AT3G21450, TBL20,
AT5G23970, AT4G33905, AT1G12250, RALFL16, BGLU3, AT3G13229, PPC3, LCR49, IRX1, AT5G42850, AT2G30942, AT5G65840, PLA2-ALPHA, scpl10, AT3G05440, PDF1.2c, PUB23, AT3G15110, MYB49, GLP4, AT5G27460, AT1G77020, AT1G26911, AT3G04660, AT5G45430,
AT5G02170, AT5G32925, NCED6, PPC4, AT5G11820, GER3, LARP1a, AT5G19540, AT2G14510, AT5G09770, AT5G11990, AT5G61570, AT3G33187, AGP1, TBL34, AT5G40070, AT4G28890, AT5G55640, AT5G36160, FMO GS-OX4, AT1G63535, UBP7, AT5G25320, AT4G04680, AT5G61880,
UBC30, AT5G58810, AT5G41320, BFT, MIR857, GLR2.5, AT3G59580, MIR776, AT4G14280, RABA4E, ROPGEF11, AT3G48450, DRH1, AT3G42820, IAA19, CDC20.5, ABCC7, AT3G57840, PHT1;7, AT2G27750, ATCSLA15, AT2G15140, OFP9, AT1G71690, CESA6,
AT3G15490, AT1G51890, ARI3, AT5G59100, AT1G78010, PBE1, AT1G30940, CSLD5, AT2G43270, AT2G40350, CEF, AT1G43630, AT5G64690, AT1G55070, AT1G73850, AT3G17620, AT4G30040, PEN3, UGT78D3, AT2G03580, AT4G28780, AT3G13310, TOE2, AT4G36988, APG9,
AT5G35960, PMDH1, AT1G69840, AT5G07910, AT3G44274, AT2G17670, AT1G22550, WRKY4, AT1G77150, AT4G10660, AT1G33230, AT1G63950, AT1G18871, PHR2, AT3G18420, AT5G03858, AT5G45280, MTO2, AT3G04270, AT4G14815, MIR160a, UGT76D1, MAPKKK17, AT2G12340, PHOS32,
TTA1, AT3G44620, FACT, RAS1, AT3G29034, AT1G76290, ELF5A-1, GPX8, GRP2B, AT5G63130, NAC069, CPK25, AT4G22770, AT5G38960, AT3G04200, AT4G36840, AT3G33163, AT3G30630, FRK1, MYA1, AT3G10470, HIPL2, AT2G07550, AT1G23770, AT2G10310,
GSTU20, BBX21, AT1G11990, ACS8, PRL1, CHX4, RSH3, AT2G22050, CYP81D8, AT2G19090, AT5G54375, AT3G43840, AT3G46260, NAC097, AT4G19740, HB-8, XBAT34, AT3G04140, AT4G31650, BLT, PLDGAMMA2, AT5G49610, EMB2719, AT1G13480, AT2G35580,
AT5G03370, AT5G50840, GLDP1, FLR1, ALMT1, LBD18, AT2G37320, AT1G79915, ABCG9, AT3G13040, AT4G03876, AT2G32000, AT1G61660, AT3G42645, AT1G72460, AT1G44180, AT4G18920, AT3G42181, AT2G17477, AT2G26450, AT1G18980, AT1G08440, CAX6, AT1G59860, AT4G06614,
AT5G48130, RUS6, UGD2, AT1G68220, AT3G15240, AT5G47690, ESM1, MSS3, AT5G34945, PP2-B1, AT3G46800, ATG8H, CPL1, PPDK, XERICO, AT1G33840, AT1G30180, AT2G01720, AT1G07750, AT1G33811, JAC1, AT3G25510, AT4G23030, HK1, AT5G38870,
THH1, CID5, AT5G15340, AT3G14280, AT3G30230, ATG6, AT5G15700, AT1G48625, UGT73B4, AT2G19660, AT1G01980, TMO6, CYP702A7P, AT4G05310, AT5G16235, AT2G20080, AT4G26770, PSL4, CYP710A2, AT3G21000, CEL3, AT5G21222, AT2G16367, AT3G03000, AT2G19870,
AT1G59660, AT3G17540, GSTU22, AT1G31319, AT1G29740, AT1G21400, AT2G26680, AT5G25040, AT2G36700, MBD3, MAKR4, SUC7, AT1G22160, LAC12, NAC090, AT1G24350, AT5G03510, NDB4, AT5G10690, EXPA10, AT3G12587, AT1G12870, GLN1.3, AT1G16905, AT4G15720,
AT4G06494, AT1G30150, AT5G41390, AT5G28285, BG1, AT3G18510, JP630, AT2G30060, AT4G30490, AT3G07500, CLL1, AT3G28790, AT5G62820, AT5G11412, scpl46, AT3G63510, AT5G47150, AT5G17580, ATPUP20, AT1G61490, AT4G08160, CYP71B4, CDR1, AT4G06700, AT2G32140,
AT4G02940, GH3.3, AT4G17565, AT3G12955, AT2G30220, AT2G46308, AT5G58820, AT3G28570, AT1G33290, YUC2, AT1G24270, AT3G27884, AT2G40360, AT2G13274, AT1G56230, AT4G22800, AT1G10640, AT2G26240, AT1G70040, AT1G28685, AT1G64600, AT3G56760, CYP710A1, XND1, AT5G02000,
AT3G21320, AT1G03010, AT4G20200, CYP707A2, AGL51, AT1G20500, AT5G37125, AT3G11130, PLP8, AT2G28490, AT3G26610, CYP79F1, PUB19, AT5G03480, AT5G43520, AT2G23834, AT1G36730, PBB2, AT3G25573, AT1G19720, AT4G11700, AT5G15560, AT1G61060, AT2G25460, AT1G03050,
AT5G33350, AT5G34854, AT5G21950, AT3G24210, AGL103, EXL7, AT4G10540, AT1G29290, AT1G26290, AT3G43690, AT3G55890, SWEET7, SUE4, AT4G25930, AT5G06610, AT1G29770, AT2G40130, AT2G01275, AT2G30600, Cand6, PBD1, CNGC11, AT1G62170, AT1G32390, AT3G59620,
AT1G26730, AT4G16630, ABCG26, AT2G02430, MSRA5, FAR6, CYP71B12, MYB76, AT4G12100, RCD1, AT3G23190, AT1G35220, AT3G06070, AT1G21780, AT2G04800, CTL2, NUDT10, AT5G19190, CYP71B10, KEA4, CYP705A4, AT3G45700, MKK7, AT4G29690, AT3G45253,
LZF1, PSS1, PUM10, AT3G54520, AT3G59260, CYP86C1, IOS1, CRF10, AT3G44970, AT2G42760, PIL5, AT2G11970, SPPL5, TIL, ERD3, MLO5, ABCA4, arpc2b, AT5G57700, AT5G54130, AT5G38850, AT1G09170, GH9B15, COB, AT4G14480,
CKX3, AT1G35820, AT3G14710, UBC20, AT2G09920, AT3G51220, PAP25, GRF7, AT1G23000, AT4G05594, AT4G13505, AT2G29770, AT5G49448, AT4G15450, WRKY6, AT3G03890, AT1G29460, AT2G27930, PARG2, AT2G28690, AT5G24220, AT2G02660, IRX6, CYP94B3, ACS9,
CDKC;1, AT3G04330, AT1G66830, WRKY61, AT5G33070, CHX11, FAB1D, RHS13, AT3G61678, EXO70H1, EMB93, AT1G73510, ABCB19, AT3G04750, AT5G59450, AT1G14048, bZIP4, AT3G15604, AT1G48820, AT4G17080, AT1G55365, AT5G37150, AT3G16650, CYP702A1, NAC036,
AT3G46110, AT5G39910, PAP6, CYP86A1, FH19, WRKY31, ICK1, AT3G21680, AT3G45930, UCN, AT5G25330, HA8, CBL2, NIT2, AT1G04457, AT1G51410, AT2G34540, AGL52, AT3G27900, AT1G62550, AT3G30714, SEC1B, AT5G53940, AT1G52140, FUM2,
TBL41, MSH4, AT1G65485, AT5G28480, AT4G16240, UBC6, AT1G10300, AT4G06654, CYP71B5, NAM, AT3G45330, AT1G09640, KAK, PCFS4, AT3G17265, AT1G64620, AT4G22980, AT4G05540, PMR5, GEA6, HDK, MLO2, AT1G36890, AT5G33355, CYP83A1,
AT2G18190, NADP-ME3, AT2G20360, PAD2, AT5G03420, LD, AT4G10360, AT1G11410, CNGC7, XTH32, AT1G64830, AT2G27520, IGMT1, AT5G14860, PP2-B2, AT1G59675, AT1G11265, AT5G46510, AT5G28870, AT2G15695, A7, AT3G26340, AT3G05620, KCO2, AT5G23510,
CPK17, AT1G79150, AT1G33120, AT1G24405, AT4G13500, AT1G66860, AT3G22770, AT1G14780, AT5G54450, AT5G64790, SYP31, AT4G05040, AT1G63960, AT2G38150, AT3G25960, NdhO, CRR4, AT1G53023, AT3G19200, AT2G04080, AT5G18450, TMN6, RRP4, AT1G80450, SSL4,
AT2G42310, PnsB5, VCR, PYD4, AT4G20160, GPAT1, AT1G61620, RIC10, AT5G59490, ABCG41, ATL5, AT2G25220, AT5G54990, AT1G54230, AT3G21330, DML1, AT1G53430, AT5G53010, CRK25, LTP12, AT2G27410, cPT5, SYP61, AT3G20541, TTG2,
AT1G04990, AT3G50710, AT3G06220, AT5G21030, CYP71B32, AT5G62720, AT5G41740, SOT16, BES1, C2, AT5G65550, AT5G53960, AT2G24681, AT1G76250, SADHU3-2, AT1G36440, AT3G46050, AT1G29160, AT3G49970, SCL28, UGT71B5, AT5G02420, AT1G01640, AT2G30695, AT5G37450,
AT5G23520, AT3G42890, LAC7, AT3G24250, AT1G67120, AT3G23350, AT3G15440, PTEN1, AT5G56990, AT1G55604, AT4G31830, AT3G63290, AT3G27865, AT2G19920, AT3G26250, AT2G03430, AT3G54290, AT3G16851, AT4G28800, AT2G34238, AT1G34660, AT4G00610, MYB107, AT1G15125, AT3G03460,
AT4G27360, AT1G61500, AT1G05330, RHS12, GRXS17, AT1G06170, AT1G61475, CIPK19, AT1G53330, ACR3, AT3G63003, CYP71B24, AT1G46840, AT5G09760, AT5G52055, RKD1, AT5G59190, BGLU28, CYP86A2, AT1G45000, AT3G16180, AT3G48346, AT1G71360, NSH3, AT3G60270,
AT3G19850, PSBQ-2, AT4G37710, AT4G36770, AT3G09405, DIM1A, AT5G31905, AT3G23390, FAD3, ATM, AT2G21430, AT1G52220, NFS1, AT5G51260, AT3G44091, AT3G14172, AAP3, AT1G23150, AT4G16230, PUM15, AT3G04490, BSK3, PAPS3, AT5G06790, AT5G64855,
SIS, LEC2, AT4G12090, AT1G05700, AT1G16320, AT5G14995, ABCG23, AT3G28600, AT5G44550, AT4G04090, AT4G31640, AT4G05095, ENODL1, AT5G44820, CZF1, scpl18, AT4G35655, AT2G36770, PNP-A, DIN9, AT2G20030, AT5G38250, PER64, AT2G35420, BRXL1,
MLO3, AT5G55270, BETA-OHASE 2, AT5G22180, AT1G76010, AT4G03816, AT3G12540, AT3G58410, CYP96A1, AT1G64320, AT1G08790, AT5G29629, AT3G31400, AGL77, AT3G19940, AT2G04039, AT5G22930, AT2G39851, AT5G54300, AT2G25530, AT5G04500, AT1G11670, AT5G64640, AT5G49260, AT2G34000,
AT5G04690, AT2G05090, ROPGAP3, AT2G06980, AT5G22090, AT2G07210, AT5G40300, GGT3, AT1G36622, AT5G67550, MIR416, MIR167c, PUB14, RIC2, ARPC3, AT4G25390, GLR1.1, LOX6, AT2G32630, AT1G36070, AT5G51920, RUP1, AT1G29090, TPS21, AT4G13590,
AT5G15110, AT1G36220, AT3G57950, DGAT3, NAC103, AT1G47271, BGLU1, AT2G04050, AT5G55055, SULTR3;5, AT3G42700, AT5G41774, AT2G20350, MUS81, AT2G05550, AT2G13130, AT3G18670, AT4G38552, AT1G23200, RRA2, BIM3, MEE18, AT5G28894, PNG1, SK7,
QWRF4, AT4G20250, GME, HSFA9, AT2G43240, AT2G12646, AT1G53660, AT5G46200, FUT8, AT1G68230, AT4G29930, PPa5, AT4G38020, AT3G11640, AT2G27505, AT2G13547, AT3G19320, AT2G20720, AT4G08056, SYP112, AT5G58412, AT4G12735, AT3G22415, GH9B9, AT1G06650,
YLMG1-1, AT3G43180, AT3G14360, AT5G24240, MYB50, AT2G43930, AT4G23610, AT3G02200, AO1, AT4G18900, AT5G05220, GLIP6, CLC-A, AT4G30260, ARCK1, AT4G26055, AT3G53840, BSU1, SUS1, AT1G61730, AT1G19160, AT5G25280, FAH1, SUN2, ST4C,
AT3G01880, AT1G64680, AT1G48220, AT4G33666, AT1G77840, AT3G59455, AT5G64490, AT4G32060, AT4G00236, AT2G11650, AT4G31330, AT2G41840, AT2G18465, MTPB1, MC5, VSR2, AT3G01085, AT1G72220, AT2G07170, AT3G57770, AT3G48830, YUC3, AT2G33680, AT2G19460, AT5G10580,
AT3G12850, RPS17, AT5G56520, AT5G01445, AT4G15630, AT4G22485, SCL8, BOR5, AT5G23955, AT4G03370, AT1G05615, AT5G37445, MGP4, AT3G02250, RLP24, AT1G01660, OSB3, AT5G45790, AT4G20290, UGT76B1, AT4G17670, NLA, AT5G51360, AT2G41473, NAC088,
AT5G65274, AT1G29570, AT1G06645, NAC095, AT2G46630, AT3G29630, AT1G31093, AT3G61947, bZIP52, AT1G48405, AT2G31335, FLK, AT5G23470, AT2G16050, AT5G41800, AT1G75260, AT3G58730, SP1L2, LAF1, AAE13, PAI3, AT2G05430, AT1G21528, AT4G28000, AT5G57760,
AT3G12710, ATOZI1, AT3G51400, AT5G56890, AT3G06180, DXPS1, TRM24, AT2G20816, AT5G61100, AT4G06630, UGT85A3, AT1G11915, AT3G59340, AT2G36916, ABCG8, AT1G19260, UDG4, AT1G20940, AT3G11285, GLN1;4, AT1G67270, PGK, ABCG40, AT1G26800, AT2G44995,
AT1G78190, UGT73C6, AT5G54010, AT2G42330, AT1G36240, AT5G39490, AT1G35545, AT1G20520, AT5G35069, DBR1, AT5G18350, AT5G38020, AT4G15430, PBG1, MC8, AT5G51055, cPT4, AT5G22610, AT2G44580, TRXF2, CSLB02, AT1G03710, AT2G34355, AT3G49130, AT3G15330,
AT1G53930, AT1G65010, AT5G57170, AT4G01170, AT1G04890, AT5G39863, ABO6, AT5G48940, AT5G26717, AT1G14260, AT1G65570, MIOX4, SOS3, AT4G13800, AT5G53592, AT5G52420, AT1G23530, AT4G07806, AT2G03980, AT4G30050, COW1, AT2G42835, FRI, AT5G49580, AT5G37860,
SOG1, UBC16, AT5G37250, AT2G40116, BSK2, CNGC13, AT4G28140, EPR1, SBT3.3, AT5G59130, CYP707A1, LOG5, CLE40, AT4G09500, AT5G52901, AT2G02900, AT3G46070, SQS2, ATRER1C1, LUT1, ACT9, AT4G07896, AT5G22490, AT5G46060, AT4G35120,
ESP, AT1G32470, AT4G35820, AT2G43880, SFH12, SPA3, AT5G05480, AT2G43860, MYB72, AT3G11405, AT2G37890, AT2G25040, AT3G60060, AT4G08330, MEE55, AT3G58330, AT1G56150, AT2G22620, AT4G15061, P4H5, AT3G56930, SCPL43, NAC094, AT4G13840, AT2G28150,
AT1G34480, AT1G06750, AT3G48390, AT3G62529, AME3, AT1G53543, ORC6, PERK5, STY1, AT1G02460, SUS3, AGL67, BGAL14, AT2G32320, RPN1A, AT2G18330, AT1G05240, CDG1, ZIP6, UGT72B3, AT2G13116, SLOMO, AT5G42410, AT5G57040, PAP17,
PAP28, AT4G10530, AT5G08540, PFK7, AT1G17400, AFB2, AT5G51680, NIP5;1, OXP1, AT4G03620, AT4G13965, GA2OX2, CRK1, CYP86A4, AT3G47210, AT1G27461, UGT85A7, AT5G08010, AT1G34530, AT1G13670, CYP71A20, AT3G09020, AT1G60400, AT1G80320, AT1G66450,
AT1G12244, AT3G59840, AT3G61390, AT5G14011, AT5G38610, CYP96A10, PRK6, AT1G60095, LEA14, AT1G28650, AT4G02950, AT1G63010, CYP71B22, AT1G50280, AT1G11330, AT3G46901, AT2G32470, AT3G49305, AT2G43700, AT2G36920, AT4G11930, AT4G18090, PIN3, CRF2, AT5G42591,
NAC075, CYP89A6, AT2G04590, YAB2, AT4G32680, AT2G19100, TDX, CPK18, AT3G58930, AGP13, ARI6, AT5G41685, AT3G57940, SFH3, AT1G63100, AT4G40070, AT3G59480, RBCS1A, AT5G06570, AT5G43240, AT2G34280, AT3G09375, AT5G33175, AT4G06487, AT3G58020,
HMT-1, ABR1, AT4G25310, RLP19, ATL1F, AT3G43950, AT4G25740, AT3G01324, AT3G14170, LRL3, AT3G17270, AT2G33320, RPT5B, AT4G08740, CHX27, AT2G38380, AT2G47210, NAPRT2, AT1G28307, AT1G30475, AT5G29029, TCP14, ABC4, AT1G29465, DUF9,
AT5G35605, AT1G36330, AT1G51840, AT4G16200, AT1G31550, AT2G16750, AT2G35215, IDA, SWEET2, SDP6, MIR156h, AT1G49960, AT5G62240, AT1G52860, AT5G14495, AT5G09850, RK2, AT1G66910, VDAC4, PHB4, GLR3.6, AT5G40382, AT3G05193, AT4G05430, LYK2,
AT4G18810, AGP2, AT2G10253, AT5G46270, VIM1, AT5G23400, sks8, AT2G41730, AT5G45120, PUM7, CRF1, AT2G01820, AT3G05810, AT1G67645, AT2G40240, AT5G50150, AT2G05600, AT5G62730, AT1G30250, 4CL2, AT2G13460, AT1G29600, POLGAMMA1, NTRC, AT5G51105,
AT3G20160, AT2G35605, AT5G29015, AT5G53800, AT5G01110, AT1G66870, DIR5, AMT2, MEF22, DREB2C, AT2G22795, RBL, AT3G50900, AT3G56230, AT5G61350, AT5G01070, SEH, AT3G44717, AT1G12150, GulLO2, CRK16, AT1G75720, AT4G00840, AT3G50180, AT5G61050,
AT2G24730, AIG1, AT1G57630, ATL8, RALFL24, AT1G61150, FAF1, SUR1, ATCHX5, AT1G26320, AT3G05858, AT1G31390, AT3G52270, AT5G14890, AT4G38060, AT1G53530, AT5G25260, AT3G16880, AT3G14760, AT3G11300, PRX52, XDH2, AT5G56690, AT1G72800, PLA-I{beta]2,
XTH18, AT3G57680, EXPA11, AT1G04500, AT2G45850, AT2G33350, CKI1, AT5G16720, RLP54, AT4G28460, CYP722A1, RR22, AT5G49100, AT4G35160, AT5G08480, YUC7, XTH16, AT3G58230, AT1G35360, AT1G78520, HSBP, AT2G35080, AT3G60110, AT5G45210, AT2G33855,
SGR9, AT5G56452, AT2G35380, WRKY72, AT3G48237, AT1G15740, AT1G62500, PKS2, SK6, AT2G07362, AT2G01300, AT1G09820, PERK11, AT5G18407, AT5G30490, AT2G47500, AT3G05950, PP2-A1, CYP84A4, ASY2, LAC5, PDLP4, AT2G38646, AT4G22185, PUM22,
NDA1, ECT8, AT1G49975, AT5G17090, AT4G07460, ATE1, AT1G66800, AT2G31720, AT3G10590, TTL1, AT3G31068, AT3G50400, AT3G43025, MIR837, AT3G43750, AT3G54750, AT4G12930, AT2G45300, AT3G03510, GRXS13, LCR84, AT4G11750, AT2G29065, AT1G30925, ABCB9,
ABCA3, AT1G67240, AT3G42886, AT4G36390, AT2G16210, AT4G08135, APO4, AT2G01023, AT2G30505, AT4G01810, AT3G45570, AT3G19595, AT2G26850, AT1G76700, AT3G46860, sks14, AT2G42170, KUP7, AT4G24973, CYP96A4, PHE1, AT1G30660, AT3G20710, AT5G38810, AT4G14370,
AT2G14090, AT3G58890, AT2G39000, AT4G03630, AT1G48400, MIPS2, AT5G04390, AT3G19055, AT2G34224, AT5G11070, EIL2, AT3G28610, AT1G78530, AT1G13200, AT1G59880, AT1G52660, AT3G24517, AT1G67460, SNRK2-8, AT3G24840, CPK20, AT5G34460, AT2G04690, CRCK2, TGA1,
WRKY42, AT1G07850, TBL11, AT4G22545, AT4G00893, UGT73B5, AT1G30050, AT1G66130, AT4G05370, AT2G39320, BGLU16, AT1G19540, XCP1, AT4G20760, AT1G49150, ARPC1A, AT1G37007, PFS2, AT1G52550, LOV1, SPP1, AT5G03920, AT4G03470, RHL41, AT5G59690,
AT1G22460, AT3G30859, UGT73D1, CYP76C2, AT2G16710, MYB39, RR20, CAD5, AT1G66820, RALFL32, KNU, AT4G18110, AT1G62190, AT1G76980, GSO2, ATI2, MEE47, AT1G06030, AT3G14470, RLP5, AT1G17160, TAF14, AT5G12100, HCA2, MIR842,
MEE44, AT2G33010, RK3, CWINV5, AT1G50330, AT1G67520, PLP4, AT1G76892, AATP1, AT5G58410, AT1G50210, MYB98, AT2G29790, NIT4, AT1G33950, AT3G30520, AT2G37910, AT4G14226, EMB2423, DFO, BZIP24, AT3G30838, AT2G21780, AT3G58975, CSLB04,
AT5G28190, IAA33, AT3G45670, ALAAT2, AT5G25451, ABCB3, AT2G41750, AT2G40680, AT1G29100, TMAC2, AT5G16090, AT1G78140, AT4G08053, AT5G59600, AT3G47660, FH6, DRP4D, DUF7, AT3G50674, AT5G34832, AT5G62840, AT5G25265, AT2G43945, HVA22B, CYP86C2,
AT4G06526, HB2, AT1G22080, AT1G60080, AT2G32130, AT4G19370, AT5G55350, AT2G29820, ACC2, GOA, AT1G44830, MEE25, AT5G32875, AT2G36815, AT1G62630, AT5G37550, ABCC12, AT1G78470, AT3G62570, AT5G39460, AT4G09130, KAS III, AT3G22910, AT5G46500, AT5G03668,
AT3G45310, KCS19, LUT2, AT3G19400, RTL1, AT3G02280, LCR66, AT4G09120, GLR2.7, GER1, AT3G17110, DSS1(V), LHT7, AT3G23930, AT3G18050, AT4G31470, AT1G37120, AT5G23155, AT5G05070, AIRP1, AT1G68820, AT3G47910, TBL43, AT4G04547, AT3G45940,
AT1G45545, CB5-A, AT2G02720, AT5G44390, AT5G55070, NAC086, AT3G07230, LHCB2.3, AT2G34080, AT5G60080, AT5G14110, AT3G08762, AT5G37320, AT2G31410, AT1G31380, AT2G21080, scpl36, CYP82C4, MIR406, AOC2, HWI1, AT4G01895, AT4G26385, AT2G13335, AT2G17190,
AT5G52530, WES1, AT3G51230, AT5G19095, AT4G31615, AT1G52450, FRO3, AT2G04840, AT3G28420, AT5G16640, MYB80, GRF8, AT5G48690, AT1G33050, AT4G34950, AT5G24450, AT5G25475, AT4G00467, AT4G27300, RTM2, AT5G63550, PERK7, OTP85, AT3G27327, AT2G38823,
TBL3, FLA6, AT3G43090, AT3G46870, NF-YC5, CPNIFS, MTN1, AT4G06538, CPL5, GAUT2, AT4G17250, WAKL6
